Tonsil-L2-SELENOP FUCA1 PTGDS Macrophages
Homo sapiens, Enrichr library Azimuth 2023

Set type: marker genes of a cell type
Resource: https://azimuth.hubmapconsortium.org/

Genes (9):
SDC3, C1QC, RAB42, C1orf54, FUCA1, SLAMF8, C1QA, FABP3, C1QB
